GO term: detection of chemical stimulus involved in sensory perception
Species: Rattus norvegicus
Database: Gene Ontology annotations
Description: The series of events in which a chemical stimulus is received and converted into a molecular signal as part of sensory perception.
Identifier: GO:0050907
Synonyms: sensory detection of chemical stimulus; sensory detection of chemical stimulus during sensory perception; sensory perception, sensory detection of chemical stimulus; sensory perception, sensory transduction of chemical stimulus; sensory transduction of chemical stimulus; sensory transduction of chemical stimulus during sensory perception
Parent terms: is a detection of chemical stimulus; is a detection of stimulus involved in sensory perception; part of sensory perception of chemical stimulus
Child terms with annotated genes: detection of chemical stimulus involved in sensory perception of smell (1273); detection of chemical stimulus involved in sensory perception of taste (57); detection of chemical stimulus involved in sensory perception of pain (4)
Aspect: biological process
Further genes annotated only to more specific terms: 1328
Evidence codes: IEA electronic annotation; ISO sequence orthology

Genes annotated directly (5):
- Asic3 (acid sensing ion channel subunit 3): acts upstream of or within, ISO
- Or2c1 (olfactory receptor family 2 subfamily C member 1): involved in, IEA; ISO
- Or4e2 (olfactory receptor family 4 subfamily E member 5): involved in, IEA; ISO
- Or5an1 (olfactory receptor family 5 subfamily AN member 1): involved in, ISO
- Or5ar1 (olfactory receptor family 5 subfamily AR member 1): involved in, IEA; ISO
